Brachyphylla nana pumila: curated Gene Ontology annotations
Source: UniProt-GOA
Evidence codes: ISS sequence or structural similarity

mitochondrial inner membrane (cellular component, GO:0005743)
- MT-CYB (Cytochrome b): located in, ISS
